Organism: Bos taurus
Source: Gene Ontology annotations
Aspect: biological process
Evidence codes: IEA electronic annotation; ISS sequence or structural similarity

Genes annotated directly (5):
- BAP1 (BRCA1 associated deubiquitinase 1): involved in, IEA
- CEBPA (CCAAT enhancer binding protein alpha): involved in, IEA; ISS
- CEBPE (CCAAT enhancer binding protein epsilon): involved in, IEA
- KDM1A (lysine demethylase 1A): involved in, IEA
- SRP54 (signal recognition particle 54): involved in, ISS; IEA

Further genes annotated to more specific terms (7):
GATA1 GATA2 JAGN1 LBR LEF1 LYN TAL1

GO term: granulocyte differentiation
The process in which a myeloid precursor cell acquires the specialized features of a granulocyte. Granulocytes are a class of leukocytes characterized by the presence of granules in their cytoplasm. These cells are active in allergic immune reactions such as arthritic inflammation and rashes. This class includes basophils, eosinophils and neutrophils.
Identifier: GO:0030851
Synonyms: granulocyte cell differentiation
Parent terms: is a myeloid leukocyte differentiation
Child terms with annotated genes: basophil differentiation (2); eosinophil differentiation (3); neutrophil differentiation (4)
